Organism: Homo sapiens
Source: TFLink, small- and large-scale evidence

Targets (790):
A1BG, ABCE1, ACACA, ACAD9, ADD1, ADGRB3, ADNP, AEN, AGBL5, AIMP2, AKAP7, ALG13, AMPD2, ANAPC10, ANP32B, AP1G1, AP2A2, AP2B1, AP3M2, APRT, ARF6, ARFRP1, ARHGDIA, ARHGDIB, ARID4A,
ARL4A, ARPC5L, ARSK, ASNS, ASPSCR1, ATAD2, ATAD2B, ATG5, ATP5F1A, ATP5F1D, ATP5PF, ATP6V1E2, ATXN2L, AURKB, B4GAT1, BANF1, BAP1, BBS1, BCAR3, BCAT1, BDP1, BECN1, BIRC5, BMERB1, BMS1,
BOLA1, BRCA1, BRD2, BRI3, BRWD1, BTBD19, BTF3L4, BTG1, BYSL, C17orf100, C17orf75, C1orf122, C1orf52, C1orf53, C22orf46P, C2CD2L, C6orf62, C6orf89, C8G, C8orf33, C8orf44, C9orf43, C9orf72, C9orf78, CACUL1,
CAD, CAGE1, CALM1, CALM2, CALM3, CAMKMT, CANX, CARS1, CASC3, CASP8, CBX3, CCDC191, CCDC47, CCDC59, CCNB1, CCNE1, CCNL1, CCNT1, CCT2, CCT8, CDC42SE1, CDK1, CDK5, CDK6, CDKL3,
CEBPG, CENPT, CERS6, CFL1, CHCHD10, CHD2, CHFR, CHIC2, CHTOP, CLK1, CLTC, CLUH, CNN2, CNOT4, CNOT6L, COMTD1, COPB2, COPS2, CORO1A, COX10, COX16, COX17, COX20, CPSF7, CREBZF,
CSGALNACT2, CSTF3, CTDP1, CTNNBL1, CYB5R4, DBP, DCAF11, DCAF17, DCAF4, DCXR, DDX1, DDX18, DDX19A, DDX31, DDX42, DDX55, DDX56, DENR, DEPDC1, DESI2, DGCR2, DHRS13, DHX15, DHX9, DIAPH1,
DIDO1, DIP2A, DMAP1, DNAAF10, DNAJB1, DNPH1, DPAGT1, DPH1, DPP9, DTD1, DUS3L, DYNC2I1, EARS2, EEF1A1, EEF1AKMT3, EEF1B2, EEF2K, EHD1, EID2, EID2B, EIF1, EIF1AD, EIF2B4, EIF2D, EIF2S2,
EIF2S3, EIF3E, EIF3G, EIF4G2, ELOB, EMC7, ENKUR, EPRS1, ERCC1, ERICH1, EVI2A, EZH1, EZH2, F12, FANCD2, FASN, FBXL9P, FBXO34, FBXW5, FMC1, FNBP4, FNTB, FPGS, FRG1, G3BP2,
G6PC3, GABPA, GABPB1, GABPB2, GADD45GIP1, GALC, GALK2, GATC, GATD1, GDI2, GEMIN7, GID8, GIT1, GIT2, GLO1, GLOD4, GMPS, GNB2, GNL1, GNL3L, GOSR1, GPN3, GPR137, GRB2, GTF2B,
GTF3C4, GTPBP3, GTPBP4, GUF1, H1-4, H2AC11, H2AC12, H2AC20, H2AC7, H2BC11, H2BC12, H2BC15, H2BC21, H2BC4, H2BC5, H3-3A, H3C1, H4C1, HAUS3, HAX1, HCFC1R1, HDC, HDGF, HDLBP, HECA,
HEMK2, HERPUD1, HEXIM2, HIGD2A, HINT3, HK2, HLA-B, HLA-DMA, HLF, HMGA1, HMGB1, HMGN4, HNRNPA2B1, HNRNPF, HNRNPH3, HOOK2, HOXA9, HS2ST1, HSD11B1L, HSP90AB1, HSPA2, HSPA9, HSPH1, IARS1, IDH3B,
IFRD2, IFT172, IK, IL2, IL5RA, ILF2, IMMP2L, ING3, ING5, IQANK1, IREB2, ISG20L2, JKAMP, JTB, JUNB, KANSL2, KDM2A, KIAA1143, KICS2, KIF15, KIF23, KLF16, KLF6, KLHL28, KMT2E,
KNL1, KNTC1, KPNB1, KRCC1, L3HYPDH, LAMP1, LAMTOR5, LARP1, LDHB, LGALS8, LIMS1, LIN54, LIPT2, LRP3, LRRC14, LRRC40, LRRC41, LRRC58, LRRC8B, LSM14A, LSS, LTAP1, LTV1, LY9, LYRM7,
LZTR1, MAGOHB, MAP2K7, MAP3K14, MAP4, MAPK8IP2, MAPKBP1, MARK4, MAST4, MASTL, MATR3, MBD3L1, MCM2, MCMBP, MDC1, MDN1, MED15, MED20, MED31, MEF2D, METTL1, METTL25, METTL25B, METTL8, MFGE8,
MGME1, MICOS13, MIMS1, MINDY1, MITD1, MMP11, MORF4L2, MRFAP1, MRFAP1L1, MRM1, MRM3, MRPL11, MRPL20, MRPL3, MRPL30, MRPL34, MRPL4, MRPL53, MRPS12, MRPS15, MRPS18B, MRPS30, MRPS35, MSL2, MST1,
MT-CO3, MT-ND3, MTF2, MTHFD2, MTHFS, MTIF2, MTPAP, MTX1, MXD3, N4BP2L1, NACA, NAPEPLD, NAT9, NBN, NBR1, NCAPD3, NCOA5, NDUFA2, NDUFS1, NDUFS7, NDUFV3, NELFA, NELFCD, NEUROD4, NFAT5,
NFE2L1, NFIB, NFKB1, NIFK, NLE1, NME1, NME2, NOLC1, NOP16, NOP58, NOSIP, NPW, NRL, NSL1, NSUN2, NUF2, NUP153, NXF1, NXT1, ODC1, ORMDL3, P2RX5, PA2G4, PABPC1, PARP1,
PARVB, PAXBP1, PCBP1, PCBP2, PCF11, PDCD6IP, PDS5B, PELP1, PEMT, PES1, PFAS, PFKP, PGAM1, PGBD4, PHF11, PHF12, PHF14, PHF21A, PHF7, PHPT1, PIDD1, PIGK, PIGL, PIGU, PIPOX,
PITPNA, PLAGL2, PLD6, PLEKHG2, PLK1, PLXDC1, PMPCB, PMS2, PNO1, PNPLA8, PNPT1, PNRC2, POFUT1, POLA2, POLD2, POLD3, POLE3, POLE4, POLG, POLN, POLR2A, POLR2D, POLR2E, POP4, PPA2,
PPAN, PPAT, PPDPF, PPFIA3, PPIA, PPIH, PPM1G, PPP1R10, PPP2R3B, PPP2R5C, PPP4R3B, PPRC1, PRAF2, PRCC, PRDM15, PRDX1, PREPL, PRMT1, PRMT2, PRMT5, PRPF31, PRR3, PRRG2, PRSS21, PRUNE1,
PSMC4, PSME3, PTBP1, PUS1, PUS7, PWP1, PYCR1, QSER1, QTRT2, RAB18, RABGGTA, RABGGTB, RAD23A, RAD23B, RAD51D, RAD9B, RAE1, RALGAPA1, RAN, RANBP1, RANBP2, RANGAP1, RASSF1, RBM12B, RBM17,
RBM28, RBM33, RBM39, RCCD1, RETREG1, RGL4, RGS5, RHOQ, RIF1, RINT1, RIOK1, RMI1, RNF123, RNF139, RNF145, RNF7, RNMT, RNPS1, RO60, RPF2, RPL10, RPL10A, RPL13, RPL18A, RPL19,
RPL22, RPL23A, RPL27, RPL32, RPL34, RPL36, RPL37A, RPL5, RPLP2, RPS14, RPS15, RPS20, RPS23, RPS24, RPS27L, RPS29, RPS6, RPSA, RRP12, RSL1D1, RSL24D1, RSPH3, RSRC2, RTF1, RWDD4,
S100PBP, SACM1L, SAR1B, SARAF, SARS2, SART1, SCAF1, SCRT1, SDE2, SDHAF2, SDHD, SEC13, SELENOF, SELENOH, SENP2, SEPTIN2, SERTAD3, SF1, SF3B4, SFPQ, SFT2D2, SHCBP1, SIKE1, SIL1, SIPA1L3,
SKIC3, SLBP, SLC19A1, SLC25A6, SLC2A9, SLC33A2, SLC35B2, SLC35E3, SLC35F2, SLC38A1, SLC38A12, SLC3A2, SLC4A2, SLC9B2, SLIRP-OT1, SMARCA2, SMARCC1, SMIM26, SNAI1, SNAPC5, SNF8, SNRPB, SNRPE, SNRPF, SNU13,
SNX17, SNX5, SOD1, SPAG7, SPATA13, SPOCD1, SPRYD4, SPTBN1, SPTLC1, SRBD1, SRCAP, SRD5A1, SRPRB, SRSF11, SRSF3, STAT1, STAT3, STK17B, STRADB, SUDS3, SUPT5H, SURF6, SUV39H2, TACC3, TAF12,
TAF4B, TAFAZZIN, TAGLN2, TANK, TARS1, TATDN3, TBC1D8, TBL1X, TBL3, TCTN3, TENT4B, TFG, TFPT, TGIF1, THBS3, THOC1, THRAP3, THUMPD2, TIMM10, TIMM22, TIMM8B, TM9SF1, TMA16, TMED4, TMEM129,
TMEM185B, TMEM208, TMEM268, TMEM39A, TNFSF8, TNIP2, TOGARAM1, TOMM40, TOMM5, TOP1, TP53, TP53BP2, TPRA1, TRA2A, TRAK2, TRAM1, TRAPPC11, TRIAP1, TRIM33, TRIM52, TRIM59, TRMT2A, TRMT61B, TRNAU1AP, TRNT1,
TSN, TSR1, TTC12, TTC14, TTC33, TXN, TXNDC12, TXNL4A, UBAP2, UBAP2L, UBC, UBE2D2, UBE2D3, UBE2I, UBE2S, UBE2T, UBE4A, UBFD1, UBIAD1, UBXN2A, UBXN6, UCHL5, UFC1, UHRF2, ULBP1,
UMPS, UQCC4, UQCRH, USE1, USO1, USP20, USP36, USP4, USP42, USP54, VCPIP1, VEGFA, VPS26B, VPS29, VPS72, VPS9D1, VTA1, WDFY2, WDR43, WDR6, WDR74, WDR81, WDR87, WNT10A, XPO1,
XPOT, YARS1, YBX3, YDJC, YJU2, YLPM1, YME1L1, YTHDF3, YWHAE, ZBTB35, ZBTB4, ZC3H15, ZC3HAV1, ZFP36L2, ZFX, ZGPAT, ZKSCAN2, ZNF121, ZNF202, ZNF207, ZNF239, ZNF3, ZNF37A, ZNF441, ZNF442,
ZNF444, ZNF460, ZNF551, ZNF558, ZNF574, ZNF587B, ZNF589, ZNF598, ZNF680, ZNF692, ZNF701, ZNF736, ZNF785, ZNF839, ZNF879

Transcription factor: KAT5 (lysine acetyltransferase 5)
